Set: Lymph node_CT1_Macrophage
Species: Homo sapiens
Database: Harmonizome dataset HuBMAP ASCT+B Augmented with RNA-seq Coexpression
Set type: cell type
Association: gene-cell type associations from curated genetic association studies
Measurement: association by various assays and literature curation

Genes (44):
- C1QA (complement C1q A chain)
- C1QB (complement C1q B chain)
- CCR1 (C-C motif chemokine receptor 1)
- CD14 (CD14 molecule)
- CD163 (CD163 molecule)
- CD209 (CD209 molecule)
- CD4 (CD4 molecule)
- CD68 (CD68 molecule)
- CD86 (CD86 molecule)
- CLEC10A (C-type lectin domain containing 10A)
- CSF1R (colony stimulating factor 1 receptor)
- CTSS (cathepsin S)
- CYBB (cytochrome b-245 beta chain)
- FCER1G (Fc epsilon receptor Ig)
- FCGR3A (Fc gamma receptor IIIa)
- FGL2 (fibrinogen like 2)
- FGR (FGR proto-oncogene, Src family tyrosine kinase)
- FOLR2 (folate receptor beta)
- FPR3 (formyl peptide receptor 3)
- HCK (HCK proto-oncogene, Src family tyrosine kinase)
- HK3 (hexokinase 3)
- HLA-DRA (major histocompatibility complex, class II, DR alpha)
- IGSF6 (immunoglobulin superfamily member 6)
- ITGAM (integrin subunit alpha M)
- ITGAX (integrin subunit alpha X)
- LILRB2 (leukocyte immunoglobulin like receptor B2)
- LILRB4 (leukocyte immunoglobulin like receptor B4)
- LYZ (lysozyme)
- MARCO (macrophage receptor with collagenous structure)
- MNDA (myeloid cell nuclear differentiation antigen)
- MPEG1 (macrophage expressed 1)
- MRC1 (mannose receptor C-type 1)
- MS4A14 (membrane spanning 4-domains A14)
- MS4A4A (membrane spanning 4-domains A4A)
- MS4A6A (membrane spanning 4-domains A6A)
- MS4A7 (membrane spanning 4-domains A7)
- RNASE6 (ribonuclease A family member 6)
- SIGLEC1 (sialic acid binding Ig like lectin 1)
- SIGLEC7 (sialic acid binding Ig like lectin 7)
- SIGLEC9 (sialic acid binding Ig like lectin 9)
- SPI1 (Spi-1 proto-oncogene)
- TLR8 (toll like receptor 8)
- TYROBP (transmembrane immune signaling adaptor TYROBP)
- VSIG4 (V-set and immunoglobulin domain containing 4)
